# Hypotrichosis simplex

Organism: Homo sapiens
Source: DisGeNET, curated associations
Class: Disease or Syndrome

Associated genes (7):
- APCDD1 (APC down-regulated 1): score 0.53; CTD, ORPHANET; 1 papers
- LPAR6 (lysophosphatidic acid receptor 6): score 0.51; CTD, ORPHANET; 2 papers
- LIPH (lipase H): score 0.44; ORPHANET; 1 papers
- LSS (lanosterol synthase): score 0.32; ORPHANET; 1 papers
- RPL21 (ribosomal protein L21): score 0.31; ORPHANET; 1 papers
- SNRPE (small nuclear ribonucleoprotein polypeptide E): score 0.31; ORPHANET; 1 papers
- DSG4 (desmoglein 4): score 0.30; ORPHANET; 1 papers

UMLS: C1854310
